Organism: Homo sapiens
Source: Gene Ontology annotations
Aspect: biological process
Evidence codes: IBA biological aspect of ancestor; IDA direct assay; IEA electronic annotation; IMP mutant phenotype; TAS traceable author statement

Genes annotated directly (16):
- CAMP (cathelicidin antimicrobial peptide): involved in, IEA
- CGAS (cyclic GMP-AMP synthase): involved in, IBA; IEA
- DHX9 (DExH-box helicase 9): involved in, IMP PMID:21957149
- IFIH1 (interferon induced with helicase C domain 1): involved in, IMP PMID:21957149
- IFIT1 (interferon induced protein with tetratricopeptide repeats 1): involved in, IDA PMID:19008854
- IFNB1 (interferon beta 1): involved in, TAS PMID:21266579
- IRF3 (interferon regulatory factor 3): involved in, IEA
- MAVS (mitochondrial antiviral signaling protein): involved in, IMP PMID:16127453; IMP PMID:21957149
- MUL1 (mitochondrial E3 ubiquitin protein ligase 1): involved in, IDA PMID:23399697
- OAS1 (2'-5'-oligoadenylate synthetase 1): involved in, IDA (part of defense response to virus) PMID:25275129
- OAS3 (2'-5'-oligoadenylate synthetase 3): involved in, IDA (part of defense response to virus) PMID:25275129
- PQBP1 (polyglutamine binding protein 1): involved in, IDA PMID:26046437
- RIGI (RNA sensor RIG-I): involved in, IMP PMID:21957149
- STING1 (stimulator of interferon response cGAMP interactor 1): involved in, IMP PMID:18818105
- ZC3HAV1 (zinc finger CCCH-type containing, antiviral 1): involved in, IBA
- ZCCHC3 (zinc finger CCHC-type containing 3): involved in, IMP PMID:30193849; IBA; IEA

GO term: cellular response to exogenous dsRNA
Any process that results in a change in state or activity of a cell (in terms of movement, secretion, enzyme production, gene expression, etc.) as a result of an exogenous double-stranded RNA stimulus.
Identifier: GO:0071360
Synonyms: cellular response to exogenous double-stranded RNA
Parent terms: is a response to exogenous dsRNA; is a cellular response to dsRNA
